Relations of Homo sapiens KIFAP3 in MSigDB transcription factor motif sets, through Pathway Commons

KIFAP3 has its expression controlled by FOXO4; MAZ; MEIS1; NFE2L1; NRF1; POU2F1; POU3F2; SOX9; SP1; TFCP2.